Organism: Homo sapiens
Source: Enrichr library DepMap WG CRISPR Screens Sanger CellLines 2019
Set type: genes whose CRISPR knockout reduces the fitness of a cancer cell line
Resource: https://depmap.org/

Genes (526):
ACIN1, ACLY, ACO2, ACSL3, ACSM3, ACTB, ACTR1A, ACTR3, ADH5, AGAP6, AHCYL1, AK4, AKTIP, ALG10, ANGPTL3, AP1S2, APOBEC4, APTX, ARPC2, ARPC3, ASH2L, ATP23, ATP5F1B, ATP5F1C, ATP5MGL,
ATP5PB, ATP5PD, ATP5PO, ATP6V0D2, BCAP29, BDP1, BMI1, BORA, BRAP, BRAT1, BRD2, BRD7, BRD8, C12orf71, C19orf53, C5orf15, C6orf89, C9orf78, CAB39, CAND1, CCAR1, CCDC144A, CCDC144NL, CCDC174, CCDC86,
CCNB1, CD8B, CDCA2, CDCA5, CDK6, CDS2, CENATAC, CEND1, CENPT, CEP192, CEP55, CFDP1, CFHR3, CHCHD3, CHD4, CHD8, CHORDC1, CHST8, CIAO2A, CIRSR, CIT, CKAP2, CKS2, CMC1, CMTR1,
CNOT1, COG1, COG2, COG3, COG4, COP1, COQ7, COX20, COXFA4, CRIPTO, CRLS1, CSF3, CTAG1B, CWC25, CXXC1, CYCS, CYFIP1, DDA1, DDX1, DDX11, DDX3X, DDX51, DDX55, DEFB128, DEFB129,
DEFB4A, DHPS, DHX33, DIS3, DMRTC1, DNAJA1, DNAJC11, DNLZ, DNM1L, DNMT1, DOLPP1, DPPA3, DPY30, DRD5, DROSHA, DSG2, E4F1, EAPP, EEF1G, EEF2KMT, EIF1AY, EIF2B1, EIF4B, EIF4E3, EIF4G1,
EIF4H, ELMO2, ELP2, EMC3, EMC7, ERGIC2, ESCO2, ETFRF1, EXOC1, EXOC2, FAIM, FAM168A, FAM25A, FAM91A1, FAR2, FDXR, FERMT2, FIBCD1, FNBP4, FNTB, FTH1, FUBP1, GAPDH, GAR1, GCNT3,
GEMIN2, GET1, GET3, GFER, GIGYF2, GLE1, GLRX, GML, GMNN, GNAQ, GON4L, GPHRA, GPI, GTF2H2, GTF2H4, GTF3C3, GTF3C4, GTF3C5, GYPE, H2AC7, H2BC5, H4C11, HAX1, HEPN1, HIKESHI,
HIRA, HMGB3, HMGN5, HNRNPD, HNRNPF, HSCB, HSD17B7, HSF2BP, HSP90AB1, HSP90B1, HUWE1, HYDIN, IGLON5, IL33R, ING3, INTS10, INTS5, IPO7, IST1, ISY1-RAB43, ITGAV, ITGB5, KANSL1, KAT5, KCTD9,
KDM5C, KIAA1143, KIF14, KIF20A, KIFBP, KPNA4, KRAS, KRTAP12-4, KRTAP5-8, LCE2B, LCMT1, LEMD2, LENG8, LGALS9, LGALS9C, LIAS, LIMS4, LLPH, LMNA, LRPPRC, LRRC72, LSM10, LSM14A, LYRM2, MAEA,
MAPK1, MBTPS1, MBTPS2, MED26, MED8, METAP1, METAP2, MFN1, MICOS10, MIMS1, MIS18BP1, MLST8, MPPE1, MRPL14, MRPL28, MRPL37, MRPL41, MRPL47, MRPL50, MRPS11, MRPS18A, MRPS25, MRPS35, MRPS5, MRPS6,
MSL1, MST1, MT1B, MTFMT, MTRF1L, NAA30, NACA2, NAE1, NBAS, NDC1, NDE1, NDUFA12, NDUFA3, NDUFA5, NDUFAB1, NEK3, NELFA, NELFE, NFE2L3, NFKBIE, NFYA, NFYB, NHLRC2, NIPBL, NKAPD1,
NMT1, NOC4L, NOP2, NOP53, NOP9, NRBF2, NSMCE2, NSMCE3, NSUN4, NT5C3A, NUMA1, NUP188, NUP35, NUP42, NUP58, NXF1, NXF2, OCM, OGDH, OSBP, OSTC, P2RY10, PALS2, PARL, PAXBP1,
PCDH11X, PCDHA3, PDCD5, PDCL, PDS5A, PELO, PFDN1, PFDN5, PFN1, PGAM1, PGAP6, PGK1, PHF10, PI4KA, PIGY, PLA2G10, PNISR, POC1A, POC1B, POC1B-GALNT4, POLR1D, POLR1G, POLR3D, POLR3G, POLRMT,
POTEG, POU2F1, PPP1CA, PPP2CA, PPP4R1, PPP4R3A, PPP6C, PQBP1, PRAMEF7, PRDM10, PRDX2, PRDX3, PRP4K, PRPF39, PSMC5, PSMG1, PSMG2, PTK2, PTMA, PTPA, PUM1, PXN, PYURF, QRSL1, RAB1B,
RAB28, RANBP1, RANBP2, RAP1B, RAPGEF4, RBM10, RBM28, RBM48, RFC1, RFPL2, RGS13, RIC1, RLIM, RNF103-CHMP3, RNF4, RNF40, RPGRIP1L, RPL26L1, RPL36AL, RPN2, RPS19BP1, RRAGC, RRP36, RSPH9, RTEL1,
RTRAF, SARS2, SART1, SASS6, SCGB1C1, SEC16A, SEC62, SERBP1, SFSWAP, SIGLEC11, SKA3, SKAP2, SLC25A26, SLC25A38, SLC25A5, SLC2A1, SLC31A1, SLC35A3, SLC39A10, SLC7A1, SLC7A5, SLF2, SMS, SNIP1, SNRNP48,
SNRPC, SOD2, SPRR2G, SPRYD4, SREK1IP1, SRF, SRP72, SRPRB, SSX1, SSX5, ST3GAL1, SUGT1, SURF6, SVBP, TADA2A, TAF1D, TAF2, TAF3, TAF8, TAMM41, TBC1D10B, TBP, TCEAL7, TCERG1, TDG,
TDP1, TELO2, TFAM, TFB2M, THAP11, TIMM22, TIMM23, TIPARP, TLK2, TLN1, TM9SF3, TMEM123, TMEM167A, TMEM242, TMEM258, TMSB4Y, TNPO1, TOMM20, TPI1, TPRKB, TPTE2, TRIM37, TSEN2, TSEN54, TTF1,
TTF2, TUBE1, TVP23C-CDRT4, TWF1, TYW1, UBE2D2, UBE2N, UBE2S, UNC50, UPK3BL1, UQCRB, UQCRH, UROD, USE1, USP36, USP7, USP8, UTP3, VDAC2, VN1R1, VPS13D, VPS26A, VPS35, VPS72, VRK1,
VTA1, VTI1B, WAC, WBP1, WDR24, WDR41, WDR45, WDR46, WDR7, WFDC9, WNK1, XPO4, XRCC3, YARS2, YEATS2, YEATS4, YES1, YPEL5, YWHAE, YWHAZ, YY1, ZC3H13, ZC3H18, ZCRB1, ZFC3H1,
ZKSCAN5, ZMAT2, ZMAT5, ZNF141, ZNF143, ZNF236, ZNF273, ZNF284, ZNF285, ZNF385A, ZNF428, ZNF429, ZNF441, ZNF486, ZNF658, ZNF730, ZNF813, ZNF85, ZNF850, ZNF91, ZNF98, ZNHIT1, ZNHIT3, ZNHIT6, ZRANB2,
ZZZ3

Set: KP-1N
